GO term: pseudouridine 5'-phosphatase activity
Species: Danio rerio
Database: Gene Ontology annotations
Description: Catalysis of the reaction: pseudouridine 5'-phosphate + H2O = pseudouridine + phosphate.
Identifier: GO:1990738
Parent terms: is a phosphatase activity
Aspect: molecular function
Evidence codes: IEA electronic annotation

Genes annotated directly (1):
- pudp (pseudouridine 5'-phosphatase): enables, IEA
